# mitochondrial electron transport, NADH to ubiquinone

Organism: Bos taurus
Source: Gene Ontology annotations
Aspect: biological process
Evidence codes: IBA biological aspect of ancestor; IDA direct assay; IEA electronic annotation; ISS sequence or structural similarity; TAS traceable author statement

The transfer of electrons from NADH to ubiquinone that occurs during oxidative phosphorylation.

Genes annotated directly (18):
- MT-ND5: involved in, ISS
- ND2 (NADH dehydrogenase subunit 2): involved in, IEA; ISS; IBA
- ND3 (NADH dehydrogenase subunit 3): involved in, ISS; IEA
- ND4 (NADH dehydrogenase subunit 4): involved in, ISS; IEA
- ND6 (NADH dehydrogenase subunit 6): involved in, ISS; IEA
- NDUFA10 (NADH:ubiquinone oxidoreductase subunit A10): involved in, IEA; IBA
- NDUFA7 (NADH:ubiquinone oxidoreductase subunit A7): involved in, IDA PMID:12644575; IDA PMID:12837546; IBA
- NDUFAB1 (NADH:ubiquinone oxidoreductase subunit AB1): involved in, TAS PMID:16109413
- NDUFB2 (NADH:ubiquinone oxidoreductase subunit B2): involved in, IBA
- NDUFB3 (NADH:ubiquinone oxidoreductase subunit B3): involved in, IBA
- NDUFS1 (NADH:ubiquinone oxidoreductase core subunit S1): involved in, ISS; IBA; IEA
- NDUFS2 (NADH:ubiquinone oxidoreductase core subunit S2): involved in, ISS; IBA
- NDUFS3 (NADH:ubiquinone oxidoreductase core subunit S3): involved in, ISS
- NDUFS6 (NADH:ubiquinone oxidoreductase subunit S6): involved in, IEA; IBA
- NDUFS7 (NADH:ubiquinone oxidoreductase core subunit S7): involved in, ISS
- NDUFS8 (NADH:ubiquinone oxidoreductase core subunit S8): involved in, ISS; IBA
- NDUFV1 (NADH:ubiquinone oxidoreductase core subunit V1): involved in, IDA PMID:27509854; IBA; IEA
- NDUFV2 (NADH:ubiquinone oxidoreductase core subunit V2): involved in, IDA PMID:27509854; IEA; IBA

Genes annotated directly: involved in, IEA (9):
A0AAA9SEY3 NDUFA11 A0A3Q1MQG7 ND5 NDUFA8 NDUFC2 NDUFB8 NDUFB9 NDUFB6

Identifier: GO:0006120
Synonyms: oxidative phosphorylation, NADH to ubiquinone
Parent terms: is a aerobic electron transport chain; part of mitochondrial ATP synthesis coupled electron transport
